Gene list: PELI1
Species: Homo sapiens
Database: Harmonizome dataset Pathway Commons Protein-Protein Interactions
Description: pellino E3 ubiquitin protein ligase 1.  (NCBI Entrez Gene Database, 57162)
Link: http://www.ncbi.nlm.nih.gov/gene/57162
Set type: interacting protein
Association: protein-protein associations from low-throughput or high-throughput protein-protein interaction data
Measurement: association by data aggregation

Genes (22):
MYD88, IKBKB, IL1R1, SRPK1, NRF1, SRPK2, NR2C2, UBE2D2, UBE2I, DEAF1, IRAK2, UBC, UBE2D1, IRAK4, IRAK1, IKBKE, RIPK1, UBE2V1, UBE2N, TRAF6, SMAD6, TBK1
